sperm-egg recognition
Danio rerio, Gene Ontology annotations

The initial contact step made between the sperm plasma membrane and outer layer of the egg during fertilization.

Identifier: GO:0035036
Parent terms: is a cell-cell recognition; part of single fertilization
Child terms with annotated genes: binding of sperm to zona pellucida (11)
Aspect: biological process
Evidence codes: IBA biological aspect of ancestor; IDA direct assay; IEA electronic annotation; IMP mutant phenotype

Genes annotated directly (4):
- bncr (bouncer): acts upstream of or within, IDA PMID:30190407; IMP PMID:30190407 | involved in, IDA PMID:30190407; IDA PMID:39423812; IBA; IEA
- izumo1 (izumo sperm-egg fusion 1): involved in, IDA PMID:39423812; IEA
- spaca6 (sperm acrosome associated 6): acts upstream of or within, IMP PMID:35047514 | involved in, IDA PMID:39423812
- tmem81 (transmembrane protein 81): involved in, IDA PMID:39423812; IBA

Further genes annotated to more specific terms (10):
zp3c si:zfos-1505d6.3 zp2.1 zp3a.1 zp2.6 zp3.2 zp3.1 zp2.5 zp2.3 zp3d.2
